GW-5074
Homo sapiens, KEA3, KinomeScan library

Content: kinases bound by a drug in KINOMEscan assays

Kinases bound (101):
- AAK1 (AP2 associated kinase 1)
- ABL1 (ABL proto-oncogene 1, non-receptor tyrosine kinase)
- ACVR1 (activin A receptor type 1)
- ACVR1B (activin A receptor type 1B)
- ANKK1 (ankyrin repeat and kinase domain containing 1)
- AURKB (aurora kinase B)
- BLK (BLK proto-oncogene, Src family tyrosine kinase)
- BMP2K (BMP2 inducible kinase)
- BMPR1B (bone morphogenetic protein receptor type 1B)
- BMPR2 (bone morphogenetic protein receptor type 2)
- BRAF (B-Raf proto-oncogene, serine/threonine kinase)
- CAMK1G (calcium/calmodulin dependent protein kinase IG)
- CAMK2A (calcium/calmodulin dependent protein kinase II alpha)
- CAMK2B (calcium/calmodulin dependent protein kinase II beta)
- CAMK2G (calcium/calmodulin dependent protein kinase II gamma)
- CAMKK2 (calcium/calmodulin dependent protein kinase kinase 2)
- CHEK2 (checkpoint kinase 2)
- CIT (citron rho-interacting serine/threonine kinase)
- CLK1 (CDC like kinase 1)
- CLK2 (CDC like kinase 2)
- CLK4 (CDC like kinase 4)
- CSNK2A1 (casein kinase 2 alpha 1)
- CSNK2A2 (casein kinase 2 alpha 2)
- DAPK1 (death associated protein kinase 1)
- DAPK2 (death associated protein kinase 2)
- DAPK3 (death associated protein kinase 3)
- DYRK1A (dual specificity tyrosine phosphorylation regulated kinase 1A)
- DYRK1B (dual specificity tyrosine phosphorylation regulated kinase 1B)
- EGFR (epidermal growth factor receptor)
- EPHB6 (EPH receptor B6)
- ERBB4 (erb-b2 receptor tyrosine kinase 4)
- FLT3 (fms related receptor tyrosine kinase 3)
- FRK (fyn related Src family tyrosine kinase)
- GAK (cyclin G associated kinase)
- GRK4 (G protein-coupled receptor kinase 4)
- HIPK1 (homeodomain interacting protein kinase 1)
- HIPK2 (homeodomain interacting protein kinase 2)
- HIPK3 (homeodomain interacting protein kinase 3)
- HIPK4 (homeodomain interacting protein kinase 4)
- HUNK (hormonally up-regulated Neu-associated kinase)
- JAK1 (Janus kinase 1)
- JAK3 (Janus kinase 3)
- KCC2D
- KIT (KIT proto-oncogene, receptor tyrosine kinase)
- KKCC1
- LATS1 (large tumor suppressor kinase 1)
- LCK (LCK proto-oncogene, Src family tyrosine kinase)
- LRRK2 (leucine rich repeat kinase 2)
- LTK (leukocyte receptor tyrosine kinase)
- MAP3K11 (mitogen-activated protein kinase kinase kinase 11)
- MAP3K19 (mitogen-activated protein kinase kinase kinase 19)
- MAP3K9 (mitogen-activated protein kinase kinase kinase 9)
- MAP4K4 (mitogen-activated protein kinase kinase kinase kinase 4)
- MAPK7 (mitogen-activated protein kinase 7)
- MARK2 (microtubule affinity regulating kinase 2)
- MINK1 (misshapen like kinase 1)
- MK14
- MLCK
- MP2K3
- MP2K4
- MYLK (myosin light chain kinase)
- MYLK4 (myosin light chain kinase family member 4)
- MYO3A (myosin IIIA)
- MYO3B (myosin IIIB)
- NTRK3 (neurotrophic receptor tyrosine kinase 3)
- PFCDPK1
- PGFRA
- PGFRB
- PI4KB (phosphatidylinositol 4-kinase beta)
- PIK3C2B (phosphatidylinositol-4-phosphate 3-kinase catalytic subunit type 2 beta)
- PIK3C2G (phosphatidylinositol-4-phosphate 3-kinase catalytic subunit type 2 gamma)
- PIM1 (Pim-1 proto-oncogene, serine/threonine kinase)
- PIM2 (Pim-2 proto-oncogene, serine/threonine kinase)
- PIM3 (Pim-3 proto-oncogene, serine/threonine kinase)
- PIP4K2B (phosphatidylinositol-5-phosphate 4-kinase type 2 beta)
- PIP5K1A (phosphatidylinositol-4-phosphate 5-kinase type 1 alpha)
- PIP5K1C (phosphatidylinositol-4-phosphate 5-kinase type 1 gamma)
- PLK4 (polo like kinase 4)
- PRP4K (pre-mRNA processing factor kinase PRP4K)
- RAF1 (Raf-1 proto-oncogene, serine/threonine kinase)
- RIOK1 (RIO kinase 1)
- RIOK2 (RIO kinase 2)
- RIOK3 (RIO kinase 3)
- RIPK2 (receptor interacting serine/threonine kinase 2)
- RPS6KA1 (ribosomal protein S6 kinase A1)
- RPS6KA2 (ribosomal protein S6 kinase A2)
- RPS6KA3 (ribosomal protein S6 kinase A3)
- RPS6KA4 (ribosomal protein S6 kinase A4)
- RPS6KA6 (ribosomal protein S6 kinase A6)
- SRPK1 (SRSF protein kinase 1)
- SRPK3 (SRSF protein kinase 3)
- STK17A (serine/threonine kinase 17a)
- STK17B (serine/threonine kinase 17b)
- STK3 (serine/threonine kinase 3)
- STK36 (serine/threonine kinase 36)
- STK38L (serine/threonine kinase 38 like)
- TGFBR1 (transforming growth factor beta receptor 1)
- TNIK (TRAF2 and NCK interacting kinase)
- TTK (TTK protein kinase)
- TYK2 (tyrosine kinase 2)
- ULK3 (unc-51 like kinase 3)
